Organism: Homo sapiens
Source: singleCellBase
Tissue: Lung

Markers, PMID 29988129 (5):
- C1R9
- COL1A2 (collagen type I alpha 2 chain)
- COL10A1 (collagen type X alpha 1 chain)
- DCN (decorin)
- COL1A1 (collagen type I alpha 1 chain)

Markers, PMID 29988129 (5):
- C1R9
- COL1A1 (collagen type I alpha 1 chain)
- COL4A1 (collagen type IV alpha 1 chain)
- COL1A2 (collagen type I alpha 2 chain)
- DCN (decorin)

Markers, PMID 29988129 (5):
- COL1A1 (collagen type I alpha 1 chain)
- COL1A2 (collagen type I alpha 2 chain)
- PLA2G2A (phospholipase A2 group IIA)
- DCN (decorin)
- C1R9

Markers, PMID 29988129 (5):
C1R9, COL1A1, COL1A2, DCN, MMP3

Markers, PMID 29988129 (5):
C1R9, COL1A1, COL1A2, DCN, VEGFD

Markers, PMID 29988129 (5):
C1R9, CCL2, COL1A1, COL1A2, DCN

Markers, PMID 29988129 (8):
HTRA3, SULF1, CTHRC1, COL10A1, POSTN, SFRP4, VCAN, ASPN

Markers, PMID 29988129 (16):
HIGD1B, GJA4, PTN, EGFL6, RGS5, NOTCH3, ACTG2, COL18A1, COX4I2, PPP1R14A, COL4A2, PDGFRB, PTP4A3, COXFA4L2, LHFPL6, COL4A1

Markers, PMID 29988129 (2):
- PLA2G2A (phospholipase A2 group IIA)
- SFRP2 (secreted frizzled related protein 2)

Markers, PMID 29988129 (2):
SERPINE2, MMP3

Markers, PMID 29988129 (26):
- A2M (alpha-2-macroglobulin)
- ADH1B (alcohol dehydrogenase 1B (class I), beta polypeptide)
- AOC3 (amine oxidase copper containing 3)
- CCN1 (cellular communication network factor 1)
- CCN2 (cellular communication network factor 2)
- CFD (complement factor D)
- DST (dystonin)
- ELN (elastin)
- FHL1 (four and a half LIM domains 1)
- FMO2 (flavin containing dimethylaniline monoxygenase 2)
- G0S2 (G0/G1 switch 2)
- GPC3 (glypican 3)
- GPX3 (glutathione peroxidase 3)
- INMT (indolethylamine N-methyltransferase)
- LTBP4 (latent transforming growth factor beta binding protein 4)
- MACF1 (microtubule actin crosslinking factor 1)
- MAMDC2 (MAM domain containing 2)
- MFAP4 (microfibril associated protein 4)
- NPNT (nephronectin)
- PRELP (proline and arginine rich end leucine rich repeat protein)
- PTGDS (prostaglandin D2 synthase)
- SCN7A (sodium voltage-gated channel alpha subunit 7)
- SELENOP (selenoprotein P)
- TIMP3 (TIMP metallopeptidase inhibitor 3)
- USP53 (ubiquitin specific peptidase 53)
- VEGFD (vascular endothelial growth factor D)

Markers, PMID 29999500 (5):
COL1A1, Ly6c1, LY6S, PDGFRA, TCF21

Markers, PMID 29999500 (4):
COL1A1, ITGA8, PDGFRA, TCF21

Markers, PMID 29999500 (2):
- ITGA8 (integrin subunit alpha 8)
- THY1 (Thy-1 cell surface antigen)

Markers, PMID 29999500 (2):
- ITGA8 (integrin subunit alpha 8)
- THY1 (Thy-1 cell surface antigen)

Markers, PMID 31033233 (15):
CD151 CDK7 DDR1 FGFR2 FGFR3 FGFR4 KDR NRP1 OPTN P1L1 PROCR S1PR1 SELENBP1 TEK TNFRSF12A

Markers, PMID 31840053 (1):
- ITGA8 (integrin subunit alpha 8)

Markers, PMID 31221805 (3):
- SFRP2 (secreted frizzled related protein 2)
- PDGFRA (platelet derived growth factor receptor alpha)
- COL1A1 (collagen type I alpha 1 chain)

Markers, PMID 31299246 (1):
- ACTA2 (actin alpha 2, smooth muscle)

Markers, PMID 31299246 (4):
AMD1, ODC1, SMS, SRM

Markers, PMID 31299246 (7):
FAP, PDGFRA, CTSK, PDGFRL, MMP2, MMP11, PDPN

Markers, PMID 31405848 (1):
COL1A2

Markers, PMID 31405848 (1):
COL1A2

Markers, PMID 31405848 (1):
- COL1A2 (collagen type I alpha 2 chain)

Markers, PMID 31405848 (1):
COL1A2

Markers, PMID 31619469 (2):
- DECORIN
- COL1A1 (collagen type I alpha 1 chain)

Markers, PMID 31892341 (2):
- PDGFRA (platelet derived growth factor receptor alpha)
- VCAN (versican)

Markers, PMID 32042191 (11):
ACTA2, CD163, CD34, CDH1, CDH5, DES, ISG15, PDGFRA, PDGFRB, SOX2, SOX9

Markers, PMID 32327726 (3):
C1R, COL1A1, DCN

Markers, PMID 32385277 (36):
ABCC9, ACTA2, ACTG2, APOD, CALB2, CNN1, COL13A1, COL14A1, COL1A1, COL1A2, CRYAB, CSPG4, CXCL14, CYGB, CYP1B1, DCN, DES, FABP4, FABP5, GSN, ITGAB, KCNJ8, MSLN, MYH11, MYLK,
NPNT, PI16, PPARG, PRRX1, RGS5, SYNPO2, TAGLN, TCF21, THY1, UPK3B, WT1

Markers, PMID 32549766 (3):
- C1R (complement C1r)
- COL1A1 (collagen type I alpha 1 chain)
- DCN (decorin)

Markers, PMID 32832599 (4):
VIT FBN1 CD34 FBLN2

Markers, PMID 32891189 (1):
COL1A1

Markers, PMID 33116313 (1):
THY1

Markers, PMID 33144684 (4):
- THY1 (Thy-1 cell surface antigen)
- COL1A2 (collagen type I alpha 2 chain)
- FAP (fibroblast activation protein alpha)
- COL1A1 (collagen type I alpha 1 chain)

Cell type: Fibroblasts, Lung
Subtypes: FIBROBLAST 1; FIBROBLAST 2; FIBROBLAST 4; FIBROBLAST 5; FIBROBLAST 6; Cluster 1; Cluster 2; Proximal mesenchymal fibroblast; Distal mesenchymal fibroblast; Matrix fibroblasts; Cancer associated fibroblasts (CAFS)
Papers: Phenotype molding of stromal cells in the lung tumor microenvironment | Expansion of hedgehog disrupts mesenchymal identity and induces emphysema phenotype | Dissecting intratumoral myeloid cell plasticity by single cell RNA-seq | Single-cell connectomic analysis of adult mammalian lungs | Proliferating SPP1/MERTK-expressing macrophages in idiopathic pulmonary fibrosis
